# E2F1 (E2F transcription factor 1)

Organism: Homo sapiens
Source: ChEA3 tissue library, other lower GI
Content: genes co-expressed with the factor in samples of this tissue

Co-expressed genes (300):
TK1 TACC3 MYBL2 H2AX CDC20 PKMYT1 KIFC1 BIRC5 PTTG1 GINS2 UBE2S CDCA5 MCM5 CHTF18 HMGB2 GTSE1 MCM7 AURKB PPM1G UBE2C ZNF282 H2AZ1 NME4 SLC25A1 CDK16
CENPS-CORT FEN1 CDT1 CLSPN TROAP FANCA ASF1B CDCA3 CDCA8 LIG1 HBQ1 THAP4 ZWINT ZNF511 SUFU TRIM28 CDKN3 POC1A CHAF1A CDCA4 HNRNPAB ALPL DHFR NCAPD2 SNRPA
RANBP1 MXD3 TEDC2 PLK1 PTOV1 MCM3 CENPM TRAP1 CKB MTHFD1 CCNB2 PHGDH RNASEH2A LRRC45 SAPCD2 NCAPH POLD1 HMGN5 SCRN2 NT5DC2 KIF2C RP11-306I1.1 HJURP LMNB2 PHLDA3
TYMS RRM2 PAQR4 PIMREG UBE2T MECR TRAIP LSM4 LPCAT3 COPRS RASSF4 CKS2 TUBG1 ITFG2 TMEM97 ATP5MC1P4 CEP131 STMN1 PLAAT1 TMEM129 PAGR1 UCK1 MDK DNAJC9 NUDT8
QPRT XRCC6 ZMYM3 ISYNA1 MEA1 HS6ST1 RAD51 TP53 XRCC1 CREB3L4 RP4-562J12.1 C21orf58 CCT3 MYL6B PTPA C19orf48P DCXR DNMT1 OLFM1 MBD3 ERGIC3 STIP1 USP11 THOP1 SF3B2
RPL12 RP11-261C10.8 H1-1 TCEA3 IP6K2 TMEM201 PHB2 ACTR1B ATP6V0E2 RABL6 OAZ1 RP11-318K12.1 PCLAF HMGN2P25 RP13-580B18.2 PRKCSH OGFOD3 EMC10 TRAF3IP2 PGAP6 KHDRBS3 RP11-325E14.2 MARK2P10 SSRP1 ADAM15
IMP3P2 KIF20A AC004692.5 SPC24 JTB MND1 CKAP4 ARFIP2 PABPN1 DEAF1 PSRC1 CCNJL CA11 TXNL4A CCDC34 DDB2 PRMT1 PA2G4 RMND5B AC090945.1 STRA13 NELFB RECQL4 NPM1P22 TRMT2A
PPP2R1A RP11-114M5.3 RP1-95L4.3 KRTAP4-16 NUSAP1 RPL10A RPL36AP13 GYS1 POLD2 EPHB3 NACA GRK6 PSMC3 XRCC6P3 ATIC EFTUD2 RP4-595K12.2 RPL6 BOK TREX2 RFLNB CSRP2 MZT2B ATRIP FARSB
SMARCB1 LONP1 ABCB6 UBB RPS11 HMGN2 PTMS RPS25 NDUFA10 AC008155.1 TXN CDK4 DYNC2I2 SEZ6L2 NENF CCNB1 LMF2 BCL7C RCCD1 HNRNPA1P55 PSMD2 CDC25C MMAB ARPC1A MBOAT7
CXXC1 POLR3H TIPE1 P3H4 CPNE1 SLC25A11 CDC6 PAXX PABPC3 WFS1 VDAC1P7 COX5BP2 DSN1 HNRNPUL1 PSMD4 DERL3 SAC3D1 HEYL FAM174B BSCL2 SLC2A4RG EBNA1BP2 NAA10 HSD11B2 ATP5MC2
KIF4A FBF1 TRIR NCAPH2 CRACR2B ZBED10P NSDHL SMG9 RPL11 MZT2A CFL1 WDR5 PGP IFT27 SGSH CDC45 ERP29 GSS NELFCD SNRPB CALB2 AHSA1 CHID1 STARD3 RP11-356M20.1
RP11-66N5.2 RALY APEH TPI1 MRPS26 DUS1L GHDC SPTBN2 CBY1 RPL23 RPL27A COMMD4 CCNB1IP1P1 SNRPF PIH1D1 SH2B1 XAB2 SIVA1 THAP11 TSR2 NUDCD3 EI24 RPS4X FOXO4 DDX39A
